Organism: Homo sapiens
Source: DrugCentral

Targets (8):
- EPHX2 (epoxide hydrolase 2): pKi 7.59; enzyme
- ESR1 (estrogen receptor 1): antagonist; mechanism of action; pKi 9.62; nuclear hormone receptor
- ESR2 (estrogen receptor 2): antagonist; mechanism of action; pKi 8.74; nuclear hormone receptor
- ESRRA (estrogen related receptor alpha): pIC50 8.7; nuclear hormone receptor
- GPER1 (G protein-coupled estrogen receptor 1): pEC50 7; gpcr
- NR1H4 (nuclear receptor subfamily 1 group H member 4): pIC50 6.1; nuclear hormone receptor
- NR1I2 (nuclear receptor subfamily 1 group I member 2): pEC50 5.71; nuclear hormone receptor
- PGR (progesterone receptor): pIC50 9.68; nuclear hormone receptor

Compound: fulvestrant
